# atm

Organism: Homo sapiens
Source: Harmonizome dataset GeneRIF Biological Term Annotations
Set type: biological term
Association: gene-biological term associations from literature-supported statements describing functions of genes
Measurement: association by literature curation

ATM serine/threonine kinase. The protein encoded by this gene belongs to the PI3/PI4-kinase family. This protein is an important cell cycle checkpoint kinase that phosphorylates; thus, it functions as a regulator of a wide variety of downstream proteins, including tumor suppressor proteins p53 and BRCA1, checkpoint kinase CHK2, checkpoint proteins RAD17 and RAD9, and DNA repair protein NBS1. This protein and the closely related kinase ATR are thought to be master controllers of cell cycle checkpoint signaling pathways that are required for cell response to DNA damage and for genome stability. Mutations in this gene are associated with ataxia telangiectasia, an autosomal recessive disorder. [provided by RefSeq, Aug 2010] (NCBI Entrez Gene Database, 472)

Genes (192):
ABCB1, ABCG2, ABL1, ADSS2, AICDA, AKT1, ANXA1, APLF, ATF2, ATM, ATMIN, ATR, ATRIP, AURKB, AVEN, BANP, BBC3, BLM, BMI1, BRCA1, BRCA2, BRIP1, CADM1, CASP8, CASP9,
CCDC6, CCNB1, CCND1, CD24, CD44, CDC25C, CDH3, CDK1, CDK2, CDKN1A, CDKN2A, CDKN2AIP, CDT1, CFLAR, CHEK1, CHEK2, CHMP1A, CLU, COP1, CREB1, CREBBP, CXCL8, CXCR4, DBF4, DCLRE1A,
DCLRE1B, DCLRE1C, DDB2, DMAP1, DUSP14, DYRK2, E2F1, E2F3, EIF3E, EP300, ERC1, ERCC2, ESR1, FANCA, FANCM, FAS, FBXW7, FOXC1, FOXE1, FOXM1, FOXO3, GSTP1, H2AX, HDAC1, HDAC2,
HIPK2, HNF1A, HOXB9, IGF1, IGF2, IKBKG, IL6, ISG15, ITGAV, KAT5, KAT8, LIG3, LY6D, MAP3K7, MAPK1, MAPK14, MAPK3, MAPKAPK2, MATR3, MDC1, MDM2, MDM4, MET, MIR100, MIR181A1,
MIR18A, MIR421, MIRLET7A1, MIRLET7B, MLH1, MRE11, MTOR, MYC, NBN, NEK1, NFAT5, NFKB1, NHEJ1, NUAK1, PALB2, PARP1, PAXIP1, PCNA, PIDD1, PIK3CA, PIM1, PIM2, PIM3, PLEKHO1, PLK1,
PLK3, PML, PNKP, PPP2R2B, PPP2R5C, PRKAA1, PRKAB1, PRKCA, PRKDC, PRNP, PSME3, PTEN, RAD17, RAD50, RAD51, RASSF1, RBBP8, RELA, RIPK1, RNF168, RNF8, RPA1, RPS6, SATB1, SET,
SIAH1, SIRPA, SIRPB2, SKP2, SLC22A1, SLC22A2, SMAD7, SMC1A, SMC3, SMG1, SOD2, SP1, SRC, STAT5A, STAT5B, STK11, STRAP, TAOK1, TCL1A, TELO2, TERC, TERF1, TERF2, TFRC, TGFB1,
TNF, TOP1, TP53, TP53BP1, TPD52, TRIM28, TSC2, TTI1, UBR5, WEE1, WRN, XPC, XRCC1, XRCC4, XRCC5, ZEB1, ZFHX3
